Organism: Rattus norvegicus
Source: miEAA, GO Annotations indirect mature

microRNAs (1):
rno-miR-1-3p

microRNA set: negative regulation of prolactin secretion (GO:1902721)
